Relations of Saccharomyces cerevisiae RMI1 in curated interaction databases, through Pathway Commons

RMI1 interacts with CCR4 (BioGRID) [PMID 29158339]; SSA1 (IntAct) [PMID 19536198]; SSA2 (IntAct) [PMID 19536198]; TOP3 (IntAct/BioGRID) [PMID 15889139, 15899853, 17693398, 20811460, 24509834].
RMI1 is in a complex with TOP3 (IntAct) [PMID 14681455, 20935631].